protein quality control for misfolded or incompletely synthesized proteins
Xenopus tropicalis, Gene Ontology annotations

The chemical reactions and pathways resulting in the breakdown of misfolded or attenuated proteins.

Identifier: GO:0006515
Synonyms: degradation of misfolded or incompletely synthesized proteins; misfolded or incompletely synthesized protein breakdown; misfolded or incompletely synthesized protein catabolic process; misfolded or incompletely synthesized protein catabolism; misfolded or incompletely synthesized protein degradation; protein quality control (PQC)
Parent terms: is a protein catabolic process
Child terms with annotated genes: nuclear protein quality control by the ubiquitin-proteasome system (1); cytoplasm protein quality control (1)
Aspect: biological process
Evidence codes: IBA biological aspect of ancestor; IEA electronic annotation; ISS sequence or structural similarity

Genes annotated directly (3):
- lonp1 (lon peptidase 1, mitochondrial): acts upstream of or within, IEA | involved in, IBA
- lonp2 (lon peptidase 2, peroxisomal): acts upstream of or within, IEA
- ube2w (ubiquitin conjugating enzyme E2W (putative)): acts upstream of or within, ISS

Genes annotated directly: involved in, IBA (7):
lonrf2, saysd1, oma1, atxn3, yme1l1, stub1, clpp

Further genes annotated to more specific terms (2):
- klhl15 (kelch like family member 15)
- ubr4 (ubiquitin protein ligase E3 component n-recognin 4)
